microRNA set: EXOC5
Species: Homo sapiens
Database: miEAA, miRTarBase mature

microRNAs (44):
hsa-miR-103a-3p hsa-miR-130b-5p hsa-miR-132-3p hsa-miR-153-5p hsa-miR-186-5p hsa-miR-21-5p hsa-miR-216b-5p hsa-miR-25-3p hsa-miR-3133 hsa-miR-32-5p hsa-miR-34a-3p hsa-miR-3613-3p hsa-miR-363-3p hsa-miR-3668 hsa-miR-367-3p hsa-miR-371a-5p hsa-miR-3919 hsa-miR-4446-5p hsa-miR-4480 hsa-miR-4698 hsa-miR-4753-3p hsa-miR-4755-5p hsa-miR-4756-3p hsa-miR-4773 hsa-miR-484
hsa-miR-5006-3p hsa-miR-548c-3p hsa-miR-548e-5p hsa-miR-551b-5p hsa-miR-5586-3p hsa-miR-5586-5p hsa-miR-590-3p hsa-miR-607 hsa-miR-642a-3p hsa-miR-642a-5p hsa-miR-642b-3p hsa-miR-6502-3p hsa-miR-651-5p hsa-miR-656-3p hsa-miR-8063 hsa-miR-877-3p hsa-miR-888-5p hsa-miR-92a-3p hsa-miR-92b-3p
